Organism: Homo sapiens
Source: ENCORI (starBase), predicted sites supported by Argonaute CLIP-seq

Targets (1514):
INPP5K, TXNRD1, CCND1, TTC7A, GATAD2B, DGCR2, SLC35E1, TRIM23, WBP2, RFNG, PRRG4, MAP3K3, KIF26A, TTLL7, SP4, CTDSP2, SKP1, SRSF11, POM121C, ABL2, SSH2, RALGAPA1, FNDC3B, UTP25, MRPS26,
MYO9B, VKORC1L1, BCAP31, SLC1A2, PTBP3, FOXN2, TBL1X, UBE2E3, MED12L, TPP1, UBXN1, H4C5, MDFIC, EFNA1, SLC35B2, GNG11, FAF2, TOB2, MAF, PEG10, CTDSPL2, CHD2, ZDHHC7, MARCKS, EFEMP1,
ADGRA2, CDON, ASAP1, CCL7, TRIM24, SLC35D2, CLTA, PAGR1, ARFGEF2, ADM2, DSTYK, ERBB3, PNKD, LNPK, ADAT1, FKBP1A, SLC7A5, ZNF483, PRKCE, BRD4, RAB3D, ANXA3, FAM89B, HOXA7, GOLM1,
CXCL12, MEF2D, MYORG, PPP2R5E, N4BP2L2, POU2F1, TAF12, SUPT16H, ELK4, CITED4, GPR176, PDGFB, OTUD4, CDK1, SLC9A1, TBC1D10B, ETS1, GNAQ, VAPB, SLC25A13, VANGL2, VEGFA, RAP1GAP2, INO80D, DENND1B,
GCNT2, RNF185, PAWR, DENND5B, PGPEP1, CRCP, STUB1, TMEM245, UBFD1, PATL1, PDXK, MED14, SNX30, RTL8A, PAQR3, C1orf52, CAPZB, RFLNB, SRA1, ZKSCAN8, HK2, TCEAL9, ZNF445, NECTIN3, ACP1,
NRAS, CAVIN2, ZFP90, USP22, XIRP1, CHMP3, GRAMD2B, C1RL, ARID3B, MID1, PPP2R2A, RLIM, DCBLD2, SLC16A14, MPZL2, DCP2, FAM81A, CASP2, CBLL1, SON, COL5A1, MAPKAPK2, ZNF322, IQSEC1, TSN,
RCHY1, SMARCC1, CGN, GPR107, UBL3, BCAT1, GNA11, NFATC1, ZHX3, NECAP1, SLC2A1, ARL2BP, SERPINB8, RGMB, MARCHF3, PPP2CB, KRIT1, ZNF518B, ZMYM2, KIF1A, IFNAR1, AL445524.2, ZFP91, USP24, PTGES3,
FRMD8, POLDIP2, KEAP1, SRGAP1, EIF1AD, TMEM126B, ELMO2, ALDH1L2, RAD23A, CHKA, IPO13, FIGN, MRPS11, DLC1, ST3GAL2, MOGS, MKLN1, STK40, MFN2, SIN3B, RNF40, DDI2, KLHL8, AL031708.1, ARK2N,
HNRNPU, IL17RD, TIMP3, ITGA3, RNF135, FMNL3, ZBTB44, C1orf198, SELENON, BPTF, ABCA1, GTF3A, PCBP2, PEF1, KDELR1, BCCIP, TOP2A, TIA1, SRP14, INO80, DHX30, BLOC1S5-TXNDC5, TBC1D5, CD46, DEK,
CYP20A1, CDR2L, NOL11, PREB, FKBP10, ARRDC4, TNFRSF1B, PDGFRA, FKBP9, AL358472.7, CDH5, TBC1D9B, RNFT2, DOCK9, CLIP2, AC000120.3, TARDBP, CSRNP2, SMG7, RAB22A, AMER1, MRTFB, ZBTB42, CEP57, SCAMP1,
TIMM17A, FBXW11, VWA8, CD93, SAPCD2, DAG1, IGF2, ZBTB7B, FAM107B, ZNF514, LPGAT1, CCN2, KDM3B, ZNF526, SMYD2, MTCL2, MCCC2, ZNF792, HMG20A, IQCE, SGK1, ELMOD1, EPHA3, ENO2, RHOG,
USP6NL, BMP7, HAS3, VCF1, TP53, CD34, AGFG1, CBX5, NPTX1, ZCCHC24, PRC1, CHST3, PPM1A, UQCC1, SELENOI, LMO4, TMEM214, NUCB1, NOP9, RC3H2, LCOR, CILK1, HYCC2, SECISBP2L, VASH1,
VAT1, TNRC6A, CRAMP1, PRKCA, MCM8, TM2D2, SCAMP5, GPCPD1, LEMD3, MGRN1, CDC42SE1, NCKIPSD, KLC2, CEP350, TNFRSF10B, SMNDC1, WDR18, RPS27, COX7A2L, ALG10B, HLA-C, SV2B, TGM2, NDFIP1, NACC1,
NSD2, CNNM3, GPRC5B, RSBN1, FGFR1, CTTN, MTCH1, CYSTM1, HGS, MPP2, MS4A1, RMND5A, RAB1B, NUP50, ELN, DEGS1, ARHGEF7, FSCN1, MRPL30, SLC2A10, DPYSL3, PURA, PCSK7, QSER1, TSPAN13,
TOLLIP, PGK1, RAP2A, TGS1, PHF20, EXOSC10, TGIF2, PHACTR4, BDH2, TAB2, RASGEF1B, MARCHF5, UBXN4, SPTLC2, LRP10, AC012531.3, COL5A2, SGPL1, IGF2BP2, CAMK4, SIRT2, KLRG1, KLHDC10, TRAPPC8, RALGAPB,
KIAA1958, ATP5PB, EFNB1, SMC2, PMP22, WWC3, SPEN, CYLD, CYFIP2, MRPS21, RSAD1, ZNF652, OCRL, PLEKHB2, KIAA0319L, DESI2, SLC2A3, NR1D2, SAE1, PTPN23, SLC41A1, STXBP5, DIMT1, TBC1D24, GOLGA4,
AMD1, LIMCH1, KLF12, SLTM, GGNBP2, EIF2AK2, GMEB1, GOT1, EDC3, CALD1, YIF1B, COPA, PDE3A, SLC25A25, GORASP1, MCAM, ENO1, RBM24, M6PR, AHDC1, SNTB2, CSNK2A1, TOR1AIP1, CUL3, RPL37,
JARID2, STARD13, RIN2, SLC48A1, NEK9, THBS1, RAF1, PHF21A, COA1, COG5, SLC5A3, KBTBD6, NCS1, TMEM170B, PKD2, PDLIM5, BSN, DCAF10, GIPC1, CTNNBIP1, RGS4, VPS26A, SWAP70, ADAMTS1, SFXN1,
ATP6V1F, DAPK1, TMCC3, PDCD2, TUBA4B, TRIM22, CEBPG, ZFHX3, NKTR, BRCC3, TRIB1, ORAI2, SLC5A6, GALK1, NCAPD2, GFOD1, CALM3, HSPA13, USP54, AL135905.2, AC011511.4, GPC1, MOB3A, NAA30, NIBAN2,
VBP1, NUDT16, ARHGAP31, ZNF695, CDC37, PAN3, UBXN2B, TMEM184B, PCDH10, ZSCAN25, TFAP4, SLC9A6, ZSWIM4, MOCS2, KCTD20, TUBB6, RUBCN, C1D, ZNF385A, MMS19, EFHD1, ASH1L, STRIP1, CSNK1G3, SMU1,
WSB1, FBXO3, MED19, CCL22, LOXL4, MARCHF6, ERCC6, NUAK2, PITPNM2, BLMH, DAAM2, PDPR, MCM4, SLC43A3, PGD, RBBP9, UTP14C, MKI67, AP2A2, CLSTN2, TMEM167A, TEC, CAPZA1, NOB1, MTTP,
PTEN, SYT11, CD83, MMP2, SYNJ2BP, COL12A1, CHML, ELK1, GGA3, DOLPP1, AGO1, NKAPD1, SMCR8, LUZP1, CYBRD1, MARK3, PACS1, VPS72, ARPP19, PCMTD1, MRPS27, TSKU, ACAP2, NECTIN1, ZBTB5,
PTGS2, PLCB2, CCSER2, CORO1B, PARD6B, DST, BCL3, CACNA1E, SPSB1, CASQ2, UCK2, MAFK, KIF3B, JCAD, ZNF275, SDC3, SEMA4D, SH2B3, FCHSD2, MTMR3, RPS6KA2, HOXA5, ASPH, NTRK2, TECPR2,
TMEM60, PHAX, ZNF664, UHMK1, CREBZF, MAPK3, KCND3, ZFP41, HDLBP, ADCY9, SLC39A3, HECTD1, ZBTB38, AP001931.2, NXF1, CIAPIN1, DBT, SPOCK2, SAR1A, LTBP2, UBN2, MLX, ZCCHC14, LIFR, TRANK1,
CAST, EDEM1, OAZ1, CBFB, CPEB2, ATP6AP1, SVIP, SERPINE1, PARM1, SF3A1, DRAM1, SCRN2, WIPF2, B4GALT5, MAP3K1, NDST1, ZEB1, CALR, ATF7, ABHD17B, TMEM97, CNOT6, RRAGD, SNX27, CACUL1,
PODXL, TUBA1B, DAZAP2, POLE3, SP3, UBE2Z, PAQR5, SEMA5A, HSPA9, DNMT3A, UTP18, MARCHF7, VOPP1, CHD6, KMT2D, SF3B3, ACADM, CCDC14, YWHAQ, FADS2, ZBTB11, CYTH1, DNM1L, P3H4, CREB5,
TAF8, CHKB-CPT1B, GNAS, TATDN2, GINM1, SLC6A1, FXR2, EHD2, ALS2, FUT4, MEX3C, TANGO2, APH1A, CDH1, RARG, EFCAB14, MPDZ, NCAM1, GATAD1, AC132217.2, HELZ, HACD2, SLC7A11, ZKSCAN1, ATXN7L3,
STRN, FN1, MLLT1, DMXL1, QDPR, TNFRSF10D, ARID5B, GATD1, SLC46A3, RPA1, RAPGEF6, ILRUN, BRCA1, RNF24, PDPK1, REXO2, EZH2, PRRC1, CAMK2D, NUMB, STOX2, SUMO1, LIMS2, PAFAH1B2, CD44,
ITGB8, PNPO, ITM2C, POFUT1, MYBBP1A, JPH1, RPS6KA5, SMAD3, MAP1B, ZNF557, LZTS3, PPIL4, NDUFS1, SELENOT, CMTM4, MEX3A, C5orf24, ARHGEF40, C6orf89, CYB5B, CLN5, U2SURP, PTTG1IP, IL6R, MFAP3,
PNRC2, AICDA, IFIT3, SNX13, ENAH, OTULIN, TNKS, KDM2A, SZRD1, CTSB, SLC16A2, GRHL2, TMEM33, ANKRD13B, SAV1, USP13, HPS1, TCTA, UPF2, CLIC4, MOSPD1, ATG13, ARRDC3, MED21, PROSER3,
TARBP2, CDC25B, CHPT1, CLEC16A, TICRR, AFF2, FAM171A1, FLOT2, HELLS, TFAP2A, GABRB3, C12orf76, YWHAB, NYNRIN, PREPL, QNG1, MMP14, OXR1, ABI2, ACVR1B, RER1, SLC6A6, ENPP1, POFUT4, NFE2L1,
BUD23, TMOD2, LRP12, USP2, EPG5, TET3, HOXC5, PIP4K2B, DDAH1, HSPB7, PXN, CAVIN1, CD74, GXYLT1, ADAM10, ATP1A3, CCDC97, AHCTF1, ADI1, SNAP91, GSTA4, MAT2A, PYCR3, MIGA1, CCDC25,
SRRM2, DYRK1B, FAM3A, SVIL, ZNF81, ITGA5, SHC1, GALC, TESPA1, AP3M1, LAMP2, DCTN4, HSPA12A, STXBP1, SLC39A10, FAM168A, RBM14-RBM4, IGF2R, STK35, EEF2K, TRAPPC10, RAPGEF1, TMEM178B, TMED5, ACAP3,
TTC28, IP6K1, SEL1L, RCOR1, TSEN54, AC008695.1, NPRL3, PRKX, SH3PXD2A, ARHGAP29, SLC38A2, CORO2B, JPT1, MAVS, JAGN1, SYNCRIP, HPSE, RGS3, ASCC3, MAPK1IP1L, MANEA, NNAT, TNS3, ANKS6, PTAR1,
VMP1, GID8, RSRC2, SOBP, CELSR2, MCRS1, CLVS1, ZFYVE26, CPT1B, ADCY6, ALDH3A2, F2R, FAM222B, FERMT1, CAND1, GGA2, POLR1B, TTPAL, DVL3, BLTP1, PLAGL2, SLC71A2, ZBED5, ITGAV, PTPRE,
ATP6V1A, NES, STIP1, QKI, DDX17, MYO10, ERC1, FSTL1, NETO2, CDC42BPA, RIMS3, DGLUCY, POLR1G, SLC46A1, CPOX, MAPK1, ATF3, SOS1, EEIG1, SAMD9L, GFPT1, GLI3, ATL2, MEF2C, LPCAT1,
TMEM167B, MAP4, GSR, OGFOD1, GLS, AKAP13, SPPL2B, ANKRD17, AFDN, NCBP3, CNIH4, BAG3, FAIM2, DHX37, MYPOP, CTSD, IAPP, RTN4R, CITED2, UBE3B, SORBS2, TRIM32, QPRT, TAF7, RAB14,
NDRG1, ZDHHC20, SSR3, BBX, FRS2, CTH, HARS2, PSD3, SCD, BTBD6, SHISA5, BET1L, USP37, AIF1L, ARFGAP3, ZNF746, ZBTB7A, RDH10, MBNL2, PRPF4, ARHGAP18, GDA, RALA, GOLT1B, MCFD2,
OSBPL9, SLC71A1, CREB3L2, QSOX2, SASH1, STX7, WASHC4, GPRC5A, PTGR3, RRM2, TRAM2, COQ9, CCNT2, AP2B1, DEPP1, PLEKHA3, SCAP, DIAPH1, NAPEPLD, UBE2E1, CTNND1, PRRC2C, SLC30A1, ZNRF2, HNRNPC,
RAP2B, SLC19A1, EPHA2, GK5, RAB6B, SPRED2, MLLT10, APOL6, SEPTIN11, BMPR2, DOCK10, PSIP1, SOD2, HDGF, NOTCH2, PCDH9, ZBTB34, HNRNPA3, NCKAP5L, SDF4, PRMT2IP, CCND2, FDFT1, STRN3, TAF1,
ITGA6, SPIRE1, MTMR14, RBFOX2, XRN2, PAICS, ZMIZ2, NFYA, ABHD2, ELL2, SLC30A7, TMF1, ATXN1, BCAT2, FRYL, WDR36, CBX1, HMGXB4, STARD3, ZNRF3, BTG2, MAD2L1, CLPTM1L, DENND11, PBX1,
SYT7, OSBP, RBM47, STK4, ERN1, PMPCB, PTPN4, CDC25A, BNC1, EGLN1, HMGA2, TET2, SMAD2, TTL, MEX3B, RFK, FLRT2, TSHZ1, LASP1, SLC1A3, NAV3, ZNF2, MTPN, CREB1, SH3GL1,
SNRPN, ZMYND11, GNG12, MIB1, GRINA, NFIC, PC, HOXA10, TMEM39A, CLDN4, AKAP6, XRCC5, KAT6A, GALNT17, SOX5, USP31, KIF1C, LARP4, USP40, EPB41L2, RANBP6, MIER3, ZNF618, MAP3K7, HOXB9,
MXD1, E2F3, CDK6, AFF4, OAF, TMEM234, ALG11, CASP8, DNAJC18, AKAP11, FOXRED2, TANC2, IGF2BP1, TMEM161B, ATP8A1, RFWD3, SLC35B4, EEA1, KMT2C, AFF1, SH3YL1, CD109, USP42, TMED10, POLR2A,
COTL1, MOSMO, CBLN2, FAM168B, CDK17, SLC27A4, ASXL2, RBBP4, FAM171B, RTN4, PRSS8, SMCHD1, GNS, RAVER1, HACD3, NANP, HYOU1, MARK2, NUCKS1, SLC30A5, VHL, SIT1, MATR3, PTP4A1, GPR63,
ZNF207, TAF4, MRPL19, CCNG1, PPP2R1B, PHF6, ZNF75D, EFNA3, EIF4EBP2, SIPA1L3, NOVA2, MIS18A, CXXC5, PKNOX1, FBRS, LRBA, STMN3, PNP, PHTF2, DPY19L4, RAE1, BROX, FMNL2, YPEL1, THY1,
URB1, APRT, TNRC6B, CLSTN1, CTTNBP2NL, VGLL3, H2AZ2, ABLIM1, TNPO1, ATP11C, RASAL2, KXD1, ATP1B1, NCOA7, AP5B1, EDC4, DNAJB1, AC118553.2, MME, MICAL2, C9orf40, BEGAIN, TXLNA, TFPI, OTUD5,
OLR1, COL21A1, PALLD, WDTC1, GRIA2, CX3CL1, THAP12, LAMC1, CIPC, PGRMC2, BIRC2, ZYG11B, AFAP1, IGFBP5, FAM20B, HLA-B, SUMO3, DIRAS1, ATP6V0E1, DCAF13, RIC8A, ZSCAN12, GLMP, WDFY2, ARRB1,
TPM4, PDIA6, BPNT2, GEMIN4, MED1, ACTN1, ACVR2B, UBE3C, ELOVL5, SEMA7A, ATG2B, STAU2, CBL, SEPTIN9, TMEM43, AGAP3, RNASEK, ADAM9, XRN1, COPZ1, SRM, PIP5K1C, TPM3, ITM2B, NLGN2,
PPP3R1, LRRC8B, ARCN1, STARD4, REEP3, MYD88, YWHAE, SRSF1, SLC17A7, TUBA1C, RCC2, KRT80, YARS1, SLC20A1, KPNA6, MGLL, FGF1, HILPDA, GIT1, TGFBI, ZDHHC9, MIEF1, GTPBP2, ARHGEF1, DICER1,
CLN6, MAPRE2, CPSF2, RASSF5, NAP1L4, ZMIZ1, PPA2, UBQLN1, GRPEL2, SSBP1, ATRNL1, ATP5IF1, EIF2AK3, BSDC1, FHIP2B, ZBTB26, PLPBP, LDLR, SIRPA, SFMBT2, ZFP36L1, MYBL2, ZNF276, CA12, WDR82,
KRAS, SLC39A1, RPAIN, SCML1, EPB41L4A, MEAF6, JOSD1, ADAR, BTF3L4, RBL1, HNRNPK, ATRX, PEDS1, RPS19, UVRAG, NR3C1, ARPIN, REG1A, LSM14B, RBMS2, SFXN5, RHOU, RBM4, NIPSNAP1, MOXD1,
CELSR1, TENT4B, GABARAPL1, AMOTL1, AKIRIN1, PPP1R16B, ZBTB6, EPM2AIP1, ADD3, CAMSAP1, TMEM127, MCL1, UHRF1, ZNF599, POLR3E, STAU1, RAPH1, CHEK1, SYK, KLB, HNRNPA2B1, SC5D, FOXO1, KPNA1, AHCYL1,
UBAC2, CREBL2, HNRNPH2, DENND6A, PPP1R13L, CEMIP2, FGD6, RFXAP, EZH1, GAB2, HS2ST1, SLC35F5, SOX12, DYNLL2, ZBTB16, ZNF236, CPTP, RRP7A, SACK1H, C1orf115, TRAPPC3, VPS13B, IGF1R, CASC3, GATM,
UCHL5, APOBEC3C, CHM, PHF3, TOMM40, TBL1XR1, FAR1, SENP2, HOXD13, S100A11, SH3BP5L, GXYLT2, LCP1, LSAMP, RAB7A, ZNF460, DIXDC1, RNF152, PPP1R9B, MED13, TP53INP2, ZFP36L2, RPS6KC1, TACC1, KLF3,
WBP1L, TMEM41B, PLAU, RRM2B, UBP1, RBM27, POLDIP3, TXNDC5, SLC17A5, ENSA, DTX3L, SEPTIN3, TRPS1, DTNA, ZNF430, MBTD1, BAZ2A, VCAN, HIGD2A, MED23, NHLRC3, DIP2B, TTYH3, ACYP1, MYADM,
HIPK2, ZC3H12A, ZNF543, SMARCD2, UBTD2, FOSL1, HIP1, NEXMIF, CSTB, RTL6, MINDY2, TET1, LTO1, MEGF9, GEN1, NFIX, SLC38A1, EYA3, SRCIN1, UBE2R2, ONECUT2, TEX261, NEMP1, CA2, CMPK1,
MICAL3, ZNF317, TMED2, BMERB1, DEF8, TIMM50, BBC3, MSI2, PTPN11, SAMD8, BAG1, CCT5, LIMS1, GNPNAT1, HDHD5, SPATA2, MTMR4, PLXNA2, ITGA2, KCMF1, RAB40B, TRIM44, GRK3, MACIR, RTF1,
MIER1, STAT1, ING5, SKIDA1, DDX6, RBM39, ZNF264, PFN2, MBOAT2, PRKAA2, TTC14, AC068831.6, CMBL, TMEM248, SCN4B, NCEH1, CDCA7, RC3H1, ZBTB4, ASXL1, MAP3K2, PAG1, NUB1, GAS7, LARP1,
NADK2, MYO1B, PTPN18, NFYB, MTPAP, SPRING1, SIKE1, BCR, BICD1, DYNLL1, TMEM121B, TMBIM1, NRP2, CEP97, SLC35A4, ZNF622, LPCAT3, PPAT, PHACTR2, FZD4, KMT2E, NFAT5, FBXO46, TCEAL8, ARHGAP35,
AMMECR1, MCM5, MID1IP1, ZNF592, DHDDS, SLC4A10, RICTOR, NFATC2, SKIC3, HADHA, ANKRD52, RNF11, ULK1, TEAD1

microRNA: hsa-miR-143-3p
